protein localization to nucleus (GO:0034504)
Caenorhabditis elegans, WormEnrichr library GO Biological Process GeneRIF Predicted zscore

Set type: genes predicted for the term from their co-expression with genes already linked to it

Genes (200):
emb-5, plk-1, top-2, pcn-1, hrpf-2, ergo-1, nrde-3, F16B12.6, rsa-2, sur-2, jhdm-1, F44F1.6, dcap-2, cdl-1, bet-2, chdp-1, mtm-3, lex-1, nrd-1, lin-35, sdc-1, hel-1, pola-1, bltp-2, cec-5,
mcm-10, mcm-2, dscc-1, R07E4.5, ccep-97, F40F8.11, scc-1, swsn-6, dpy-28, dpy-21, ccr-4, fcd-2, cyk-4, hcp-6, inx-3, spt-16, pqe-1, mep-1, trcs-2, rad-54.L2, htz-1, swsn-7, wnk-1, tres-1, ced-4,
cyb-1, hst-6, ztf-18, citk-1, rbr-2, cbp-1, scc-3, T26C12.3, cfp-1, aph-1, pri-1, F28H6.4, set-2, C50F2.2, F54D5.5, mrg-1, T20F7.1, let-49, lsy-12, zen-4, R09F10.3, rtfo-1, him-1, mcm-7, adr-1,
pbrm-1, lin-54, hmp-2, ctf-4, ndc-80, F10E9.3, kle-2, dut-1, tam-1, smc-3, C35E7.5, orc-4, sex-1, unc-71, F12F6.1, rig-4, panl-3, meg-4, cdk-1, hlh-2, spat-3, pqn-59, tim-1, gei-6, cya-1,
fzy-1, capg-2, cdc-25.2, swsn-2.2, xpo-1, baz-2, lsd-1, amx-1, C50B6.3, wdr-5.1, bed-1, efl-1, ppm-1.D, swsn-4, asd-1, cdc-5L, alg-2, mig-5, let-418, phf-10, mbk-2, attf-2, nasp-2, apr-1, smc-4,
wapl-1, ced-9, ulp-2, ztf-8, pqn-65, prp-8, tba-1, ctr-9, npp-10, set-21, citk-2, noca-1, dpl-1, swsn-9, mys-1, lin-53, sumv-1, C01G6.3, mis-12, gon-4, mcm-4, F59E12.1, rfc-3, otub-4, unc-59,
unc-40, tsp-12, cht-1, cfim-2, ubr-5, lin-65, Y42H9AR.4, swan-1, sup-17, dsh-2, tlk-1, let-526, npp-8, ddx-17, brf-1, gfl-1, patr-1, W05H9.2, ani-1, pcmd-1, pig-1, dpff-1, sin-3, mig-14, isw-1,
snrp-200, coh-1, lag-1, Y77E11A.7, mcm-3, mcd-1, cam-1, capg-1, npp-3, top-1, smk-1, mes-4, rif-1.1, ZK1053.4, brc-1, icp-1, smrd-1, rnr-1, chd-3, sftb-1, hsr-9, srgp-1, pole-1, evl-14, jmjd-2
